Kinase: NUAK1 (NUAK family kinase 1)
Species: Homo sapiens
Database: KEA3, Cheng.KSIN library
Content: kinase-substrate interactions compiled by Cheng and colleagues

Substrates (11):
- CASP6 (caspase 6)
- CDK2AP1 (cyclin dependent kinase 2 associated protein 1)
- CHEK1 (checkpoint kinase 1)
- CSDE1 (cold shock domain containing E1)
- GNA12 (G protein subunit alpha 12)
- LATS1 (large tumor suppressor kinase 1)
- MDM4 (MDM4 regulator of p53)
- PPP1R12A (protein phosphatase 1 regulatory subunit 12A)
- PPP2R1B (protein phosphatase 2 scaffold subunit Abeta)
- PRKACA (protein kinase cAMP-activated catalytic subunit alpha)
- TP53 (tumor protein p53)
